# Glycogen storage disease due to glycogen debranching enzyme deficiency ORPHA:366

Organism: Homo sapiens
Source: Enrichr library Orphanet Augmented 2021
Set type: genes associated with a disease
Resource: http://www.orphadata.org/

Genes (101):
- ABCD3 (ATP binding cassette subfamily D member 3)
- ACADM (acyl-CoA dehydrogenase medium chain)
- AGL (amylo-alpha-1,6-glucosidase and 4-alpha-glucanotransferase)
- AP5M1 (adaptor related protein complex 5 subunit mu 1)
- APPL1 (adaptor protein, phosphotyrosine interacting with PH domain and leucine zipper 1)
- ARL5A (ARF like GTPase 5A)
- ATAD1 (ATPase family AAA domain containing 1)
- ATE1 (arginyltransferase 1)
- ATL2 (atlastin GTPase 2)
- BTBD1 (BTB domain containing 1)
- CARNMT1 (carnosine N-methyltransferase 1)
- CASD1 (CAS1 domain sialic acid O acetyltransferase 1)
- CBR4 (carbonyl reductase 4)
- CLPX (caseinolytic mitochondrial matrix peptidase chaperone subunit X)
- COPS2 (COP9 signalosome subunit 2)
- CUL5 (cullin 5)
- DBT (dihydrolipoamide branched chain transacylase E2)
- DDI2 (DDI proteasomal shuttling factor 2)
- DHX29 (DExH-box helicase 29)
- DLAT (dihydrolipoamide S-acetyltransferase)
- DLD (dihydrolipoamide dehydrogenase)
- DPY19L4 (dpy-19 like 4)
- DTWD2 (DTW motif tRNA-uridine aminocarboxypropyltransferase 2)
- ELMOD2 (ELMO domain containing 2)
- ETAA1 (ETAA1 activator of ATR kinase)
- EXOC5 (exocyst complex component 5)
- FAM199X (family with sequence similarity 199, X-linked)
- FXR1 (FMR1 autosomal homolog 1)
- GABPA (GA binding protein transcription factor subunit alpha)
- GCFC2 (GC-rich sequence DNA-binding factor 2)
- GFM1 (G elongation factor mitochondrial 1)
- GFM2 (GTP dependent ribosome recycling factor mitochondrial GFM2)
- GOPC (golgi associated PDZ and coiled-coil motif containing)
- GPAM (glycerol-3-phosphate acyltransferase, mitochondrial)
- GRSF1 (G-rich RNA sequence binding factor 1)
- GUF1 (GTP binding elongation factor GUF1)
- HECTD1 (HECT domain E3 ubiquitin protein ligase 1)
- IARS2 (isoleucyl-tRNA synthetase 2, mitochondrial)
- IBTK (inhibitor of Bruton tyrosine kinase)
- IDE (insulin degrading enzyme)
- KIAA1143 (KIAA1143)
- KPNA3 (karyopherin subunit alpha 3)
- KRR1 (KRR1 small subunit processome component)
- KTN1 (kinectin 1)
- LANCL1 (LanC like glutathione S-transferase 1)
- LARP4 (La ribonucleoprotein 4)
- LMAN1 (lectin, mannose binding 1)
- LMBRD2 (LMBR1 domain containing 2)
- LRPPRC (leucine rich pentatricopeptide repeat containing)
- LRRC39 (leucine rich repeat containing 39)
- LRRC40 (leucine rich repeat containing 40)
- MANEA (mannosidase endo-alpha)
- MATR3 (matrin 3)
- METTL15 (methyltransferase 15, mitochondrial 12S rRNA N4-cytidine)
- MIB1 (MIB E3 ubiquitin protein ligase 1)
- MIER3 (MIER family member 3)
- MMUT (methylmalonyl-CoA mutase)
- MRPL19 (mitochondrial ribosomal protein L19)
- MRS2 (magnesium transporter MRS2)
- MTREX (Mtr4 exosome RNA helicase)
- NAA30 (N-alpha-acetyltransferase 30, NatC catalytic subunit)
- NDUFS1 (NADH:ubiquinone oxidoreductase core subunit S1)
- NHLRC2 (NHL repeat containing 2)
- NT5DC1 (5'-nucleotidase domain containing 1)
- OPA1 (OPA1 mitochondrial dynamin like GTPase)
- OSBPL9 (oxysterol binding protein like 9)
- PANK3 (pantothenate kinase 3)
- PEX1 (peroxisomal biogenesis factor 1)
- PKN2 (protein kinase N2)
- PPP1CB (protein phosphatase 1 catalytic subunit beta)
- PPP4R2 (protein phosphatase 4 regulatory subunit 2)
- PTAR1 (protein prenyltransferase alpha subunit repeat containing 1)
- RANBP2 (RAN binding protein 2)
- RANBP6 (RAN binding protein 6)
- RBAK (RB associated KRAB zinc finger)
- RBM27 (RNA binding motif protein 27)
- SKIC3 (SKI3 subunit of superkiller complex)
- SLC25A46 (solute carrier family 25 member 46)
- SLC30A9 (solute carrier family 30 member 9)
- SMARCAD1 (SNF2 related chromatin remodeling ATPase with DExD box 1)
- SUCLA2 (succinate-CoA ligase ADP-forming subunit beta)
- TCAIM (T cell activation inhibitor, mitochondrial)
- THAP9 (THAP domain containing 9)
- TMEM135 (transmembrane protein 135)
- TMEM245 (transmembrane protein 245)
- TOMM70 (translocase of outer mitochondrial membrane 70)
- TRMT11 (tRNA methyltransferase 11)
- TRMT13 (tRNA methyltransferase 13)
- TRUB1 (TruB pseudouridine synthase family member 1)
- UBA5 (ubiquitin like modifier activating enzyme 5)
- UBE3A (ubiquitin protein ligase E3A)
- UBR3 (ubiquitin protein ligase E3 component n-recognin 3)
- UFL1 (UFM1 specific ligase 1)
- USO1 (USO1 vesicle transport factor)
- USP45 (ubiquitin specific peptidase 45)
- VPS13A (vacuolar protein sorting 13 homolog A)
- VWA8 (von Willebrand factor A domain containing 8)
- XPO4 (exportin 4)
- YTHDC2 (YTH N6-methyladenosine RNA binding protein C2)
- ZNF770 (zinc finger protein 770)
- ZYG11B (zyg-11 family member B, cell cycle regulator)
